Cobalamin Metabolic Process (GO:0009235)
Homo sapiens, Enrichr library GO Biological Process 2026

Set type: genes annotated to a Gene Ontology biological process
Resource: http://www.geneontology.org/

Genes (9):
MTR CUBN MTRR MMADHC MMAB MMACHC ABCD4 MMAA AMN
